Gene list: pronephros development (GO:0048793)
Species: Danio rerio
Database: FishEnrichr library GO Biological Process GeneRIF Predicted zscore
Set type: genes predicted for the term from their co-expression with genes already linked to it

Genes (70):
- ahctf1 (AT-hook containing transcription factor 1)
- ajuba (ajuba LIM protein)
- ambra1b (autophagy and beclin 1 regulator 1b)
- anln (anillin, actin binding protein)
- ascl1a (achaete-scute family bHLH transcription factor 1a)
- aspm (assembly factor for spindle microtubules)
- asz1 (ankyrin repeat, SAM and basic leucine zipper domain containing 1)
- aurka (aurora kinase A)
- aurkb (aurora kinase B)
- bmb (brambleberry)
- bmp15 (bone morphogenetic protein 15)
- buc (bucky ball)
- ca15b (carbonic anhydrase 15b)
- caprin2 (caprin family member 2)
- ccnb1 (cyclin B1)
- ccnb2 (cyclin B2)
- cdh1 (cadherin 1, type 1, E-cadherin (epithelial))
- cdk2 (cyclin dependent kinase 2)
- chd8 (chromodomain helicase DNA binding protein 8)
- cnp (2',3'-cyclic nucleotide 3' phosphodiesterase)
- creb3l2 (cAMP responsive element binding protein 3 like 2)
- cse1l (chromosome segregation 1 like)
- csnk1da (casein kinase 1, delta a)
- ctnna1 (catenin alpha 1)
- ctsba (cathepsin Ba)
- cul4b (cullin 4B)
- cyp11a1.1 (cytochrome P450 family 11 subfamily A member 1, tandem duplicate 1)
- dlx5a (distal-less homeobox 5a)
- dnmt1 (DNA methyltransferase 1)
- dtl (denticleless E3 ubiquitin protein ligase adapter)
- fgfr1a (fibroblast growth factor receptor 1a)
- gas2l3 (growth arrest specific 2 like 3)
- hells (helicase, lymphoid specific)
- hmmr (hyaluronan mediated motility receptor)
- hspa5 (heat shock protein family A (Hsp70) member 5)
- ippk (inositol-pentakisphosphate 2-kinase)
- irag2 (inositol 1,4,5-triphosphate receptor associated 2)
- jmjd6 (jumonji domain containing 6, arginine demethylase and lysine hydroxylase)
- kif11 (kinesin family member 11)
- llgl1 (LLGL scribble cell polarity complex component 1)
- lmo7b (LIM domain 7b)
- lnx2b (ligand of numb-protein X 2b)
- micall2a (mical-like 2a)
- micall2b (mical-like 2b)
- mid1ip1l (MID1 interacting protein 1, like)
- myh9a (myosin, heavy chain 9a, non-muscle)
- mylipa (myosin regulatory light chain interacting protein a)
- myo1b (myosin IB)
- ncapd2 (non-SMC condensin I complex, subunit D2)
- ncaph (non-SMC condensin I complex, subunit H)
- ninl (ninein-like)
- pak4 (p21 protein (Cdc42/Rac)-activated kinase 4)
- pard6gb (par-6 family cell polarity regulator gamma b)
- plk1 (polo-like kinase 1 (Drosophila))
- plxnb2a.1 (plexin b2a, tandem duplicate 1)
- prmt6 (protein arginine methyltransferase 6)
- rab8a (RAB8A, member RAS oncogene family)
- racgap1 (Rac GTPase activating protein 1)
- rbpja (recombination signal binding protein for immunoglobulin kappa J region a)
- sass6 (SAS-6 centriolar assembly protein)
- septin9a (septin 9a)
- slc16a3b (solute carrier family 16 member 3b)
- slc25a25a (solute carrier family 25 member 25a)
- sox19b (SRY-box transcription factor 19b)
- tmprss4a (transmembrane serine protease 4a)
- tnpo2a (transportin 2a)
- top2a (DNA topoisomerase II alpha)
- uhrf1 (ubiquitin-like with PHD and ring finger domains 1)
- urb2 (URB2 ribosome biogenesis homolog)
- yap1 (Yes1 associated transcriptional regulator)
